Disease: autosomal recessive distal hereditary motor neuronopathy 9
Species: Caenorhabditis elegans
Database: Alliance of Genome Resources disease annotations
Description: An autosomal recessive distal hereditary motor neuronopathy characterized by juvenile onset of distal muscle weakness and atrophy, resulting in gait difficulties and that has material basis in homozygous or compound heterozygous mutation in the COQ7 gene on chromosome 16p12.
Identifier: DOID:0081428
Synonyms: distal hereditary motor neuropathy, autosomal recessive 9; HMNR9
Parent terms: is a autosomal recessive distal hereditary motor neuronopathy
Evidence codes: IEA electronic annotation

Associated genes (1):
- clk-1 (NADPH-dependent 3-demethoxyubiquinone 3-hydroxylase, mitochondrial): implicated via orthology, IEA based on COQ7 (Hsa)
